# 19318547-Table1

Organism: Homo sapiens
Source: Harmonizome dataset GeneSigDB Published Gene Signatures
Set type: PubMedID
Association: gene-PubMedID associations by PubMedID of publication reporting gene signature
Measurement: association by data aggregation

Genes (35):
ADA, ASPM, BUB1B, CDC20, CENPE, CST3, CTSC, DHCR7, ECT2, FADS1, FDPS, GBP2, IDI1, IFI44L, IMPA1, ISG15, KIF20A, MKI67, MTHFD1, NET1, NSDHL, PGD, PIMREG, PSAT1, RNASE4,
RRM2, SIDT2, SLIT2, SOAT1, SQLE, STAT1, TFRC, UBD, UBL3, VCAM1

Study: PMID:19318547
Link: http://genesigdb.org/genesigdb/signaturedetail.jsp?signatureId=19318547-Table1
